Organism: Mus musculus
Source: MSigDB 2026.2.Mm, Mammalian Phenotype Ontology

Members (1112):
2310065F04Rik, 3425401B19Rik, 4933434E20Rik, 5430431A17Rik, A1cf, Aars1, Abca1, Abca5, Abcc9, Abi1, Abl1, Acacb, Acadm, Acads, Acadvl, Ackr3, Acta1, Actc1, Actc1dt, Actmap, Actn2, Actn3, Actn4, Acvr1, Acvrl1,
Ada, Adam12, Adam17, Adam19, Adamts10, Adamts17, Adamts2, Adamts6, Adamtsl2, Adck2, Adcyap1, Adgb, Adgrg6, Adipoq, Adm, Adora2a, Adra1b, Afg3l2, Agl, Agrn, Agt, Agtpbp1, Agtr2, Ahr, Ahsg,
Aifm1, Akap12, Akap13, Akt1, Aldh1a2, Alpk3, Alpl, Als2, Alx4, Angpt1, Ank, Ank1, Ankrd17, Ankrd2, Ano1, Ano5, Anxa11, Ap2b1, Aph1a, Aplnr, Apobec2, App, Ar, Araf, Arb2a,
Arhgap1, Arhgap26, Arid1a, Arid2, Arid3a, Arid5b, Ark2n, Arl16, Arsb, Asah1, Asl, Asnsd1, Asxl3, Ate1, Atg16l1, Atp11a, Atp13a3, Atp1a1, Atp2a1, Atp2a2, Atp7a, Atpaf1, Atxn1, B4gat1, B9d1,
B9d2, Bace1, Bach1, Bag3, Bag5, Barx2, Baz1b, Bcar1, Bckdk, Bcl2, Bcl2l13, Bcl6, Bgn, Bin1, Bmal1, Bmp10, Bmp4, Bmpr2, Brd2, Btaf1, Bub1b, C1qtnf9, Cacna1c, Cacna1h, Cacna1s,
Cacna2d2, Cacnb1, Cacnb3, Calcrl, Cald1, Calr, Camk2d, Camkmt, Canx, Cap2, Capn3, Capn6, Casp8, Casq1, Casq2, Casr, Casz1, Cav1, Cav2, Cav3, Cavin1, Cbx6, Ccl2, Ccm2, Ccn3,
Ccr5, Cd163, Cd36, Cd47, Cd86, Cdh2, Cdk10, Cdk13, Cdk5rap1, Cdkal1, Cdkn1b, Cdkn1c, Ceacam2, Cebpb, Celf4, Cert1, Cfap276, Cfap57, Cfl2, Cflar, Chat, Chchd10, Chd2, Chd4, Chd7,
Chga, Chkb, Chrd, Chrne, Chrng, Chst11, Chst14, Chtop, Cibar1, Cir1, Cisd2, Cisd3, Ckm, Ckmt2, Clcc1, Clcn1, Clip3, Clmp, Clnk, Clp1, Clu, Cmtm3, Cmya5, Col12a1, Col13a1,
Col14a1, Col15a1, Col19a1, Col1a1, Col1a2, Col25a1, Col3a1, Col4a1, Col4a2, Col6a1, Col6a3, Commd9, Comp, Coq8a, Coq9, Coro1c, Cox14, Cox6a1, Cox7a2l, Cpap, Creb1, Creb3, Crebbp, Crk, Cryab,
Csde1, Csf1, Csnk2a1, Csrp2, Csrp3, Ctcf, Cth, Cthrc1, Ctnna3, Ctns, Ctsl, Cxadr, Cxcl12, Cxcr4, Cybb, Cyp11a1, Cyp11b2, Cyp51, D930028M14Rik, Daam1, Dag1, Dcn, Ddr2, Des, Dguok,
Dhrs7b, Dhtkd1, Disp1, Dll1, Dll3, Dll4, Dlx2, Dlx5, Dmd, Dmpk, Dmrt2, Dnah11, Dnah5, Dnajb4, Dnajc5, Dnase2a, Dnm1l, Dnm2, Dnm3os, Dock1, Dock3, Dpp9, Dsc2, Dsg2, Dst,
Dtna, Dusp1, Dusp14, Dusp6, Dusp8, Dysf, Ecel1, Ecsit, Edn1, Ednra, Ednrb, Eef1a2, Efemp1, Efemp2, Efnb2, Egfr, Egln1, Egln2, Egr3, Ehbp1l1, Eif2ak4, Eif3f, Eif4h, Elmo2, Eln,
Elp1, Emd, Eng, Enpp1, Ep300, Epc1, Epg5, Ephb4, Epm2a, Epo, Erbb2, Erbb3, Erbb4, Ercc1, Erg, Ergic2, Ergic3, Erp44, Esr1, Esr2, Etv1, Evl, Ewsr1, Eya1, Fadd,
Fam120b, Fam161b, Fam227b, Fancl, Fas, Fat3, Fbln1, Fbn1, Fbn2, Fbxl3, Fbxo32, Fendrr, Fes, Fgf10, Fgf16, Fgf6, Fgfr2, Fgfrl1, Fhl1, Fhod3, Fkbp1a, Fkrp, Flnc, Flrt2, Flt3,
Fmod, Fn1, Fnip1, Foxc2, Foxf2, Foxh1, Foxj1, Foxj3, Foxk1, Foxm1, Foxn1, Foxo1, Foxp1, Frem1, Frem2, Fst, Fuz, Fxr1, Fzd4, Gaa, Gab1, Gabarapl1, Galnt3, Gan, Gars1,
Gas2l2, Gas2l3, Gas7, Gata3, Gata4, Gata5, Gbe1, Gdnf, Gfra1, Ghitm, Gja1, Gjc1, Gjd4, Gla, Gli2, Gm5544, Gmppa, Gpld1, Gpr4, Grb10, Grk2, Gsc, Gt(ROSA)26Sor, Gtf2ird1, Gucy1a1,
Gulo, Gyg1, Gys1, H13, H6pd, Hacd1, Hacd2, Hadha, Hadhb, Hand1, Hand2, Has2, Hat1, Hba-a1, Hbegf, Hcfc1, Hdac2, Hdac9, Hexb, Hexim1, Hey2, Hgs, Hgsnat, Hhex, Hic2,
Hif1a, Hif1an, Hif3a, Hip1, Hjv, Hlx, Hmbs, Hmga1, Hmgxb3, Hmox1, Hnf1a, Hnrnpa1, Hopx, Hottip, Hoxa1, Hoxa2, Hoxa3, Hoxb1, Hoxb2, Hoxb4, Hoxc10, Hoxc13, Hoxc4, Hoxd12, Hoxd13,
Hprt1, Hras, Hrc, Hrh1, Hsd11b2, Hsd17b3, Hsd17b7, Hspb7, Hspb8, Hspd1, Hspg2, Htr2a, Htr2b, Htr3a, Htra2, Ids, Idua, Ier3, Ifng, Ifrd1, Igf1, Igf1r, Igf2bp1, Igf2r, Igfbp3,
Ighmbp2, Igsf3, Ihh, Il6, Ilf3, Immt, Inhba, Inhbb, Inpp5d, Inpp5k, Ins2, Insr, Irs2, Irx4, Itga7, Itgav, Itgb1, Itgb3, Itpa, Itprid2, Jam3, Jarid2, Jmjd6, Jph1, Jph2,
Jup, Kalrn, Kat6b, Kbtbd13, Kcnj8, Kctd10, Kdm1a, Kdm3a, Kdm6a, Kif16b, Kif21a, Kif3a, Kif7, Kifbp, Kl, Klf15, Klf2, Klf3, Klhl31, Klhl40, Klhl41, Kmt2a, Kras, Ky, Lama2,
Lama4, Lamc1, Lamp2, Large1, Lats2, Lbx1, Ldb3, Lemd2, Lep, Lepr, Lfng, Lgals1, Limch1, Lipe, Lmna, Lmnb1, Lmo7, Lmod1, Lmod2, Lmod3, Lncpint, Lox, Lpar4, Lpl, Lrig3,
Lrp1, Lrp2, Lrrc10, Lrrc8a, Ltbp1, Ltbp4, Ltn1, Lum, Lztr1, Magel2, Maml1, Man2b1, Map1s, Map2k5, Map3k3, Map3k7, Map4, Mapk1, Mapk11, Mapk14, Mapk7, Mapk8, Mapk9, Mapt, Marveld2,
Matr3, Mb, Mbnl1, Mbnl2, Mbnl3, Mcoln1, Mdga2, Mecom, Med1, Med24, Med30, Mef2c, Meg3, Megf8, Men1, Meox2, Mesp2, Mest, Met, Mfsd8, Mgat2, Mgp, Mgrn1, Micu1, Micu2,
Mir145a, Mir1a-2, Mir208a, Mir214, Mir503hg, Mir92b, Mkx, Mlip, Mmp14, Mmp9, Mnx1, Morc2a, Morf4l1, Mospd3, Mpo, Mpv17, Mpzl3, Mrgprd, Mrln, Mrps34, Mrtfa, Mrtfb, Msgn1, Mss51, Mstn,
mt-Co1, mt-Rnr2, mt-Tl1, Mterf2, Mtg1, Mtln, Mtm1, Mtmr14, Mto1, Mtor, Mus81, Musk, Mustn1, Mybpc1, Mybpc2, Mybpc3, Mybphl, Myc, Mycbp2, Mycn, Myf5, Myf6, Myh1, Myh10, Myh11,
Myh3, Myh4, Myh6, Myl2, Myl7, Mylk3, Mylpf, Mymk, Mymx, Myo18a, Myo18b, Myocd, Myod1, Myof, Myog, Myoz1, Myoz2, Mypn, Myt1, Myzap, Naca, Ncoa3, Ncoa6, Ndnf, Ndrg1,
Ndst1, Neb, Nebl, Nedd4, Nek6, Nemf, Neu2, Neurl2, Nexn, Nf1, Nfat5, Nfatc3, Ngf, Ngfr, Nhlrc1, Ninj2, Nipbl, Nkx2-5, Nmnat2, Nodal, Nog, Nos1, Nos2, Nos3, Notch1,
Notch2, Notch3, Notum, Npat, Npl, Nppa, Nppb, Npr1, Npr2, Nprl3, Nr1d1, Nr2f2, Nrg1, Nrp1, Nsun2, Ntf3, Ntrk1, Nuggc, Nup35, Nxnl2, Obscn, Ocln, Opa1, Opa3, Orai1,
Ostn, Otx2, Ovol2, P3h1, P3h4, Pabir1, Pabpn1, Pacsin3, Pak1ip1, Pak4, Parl, Parva, Pax1, Pax3, Pax7, Pax9, Pbx1, Pbx4, Pcdha9, Pcolce, Pcsk1, Pdc, Pdcd10, Pdgfa, Pdgfb,
Pdgfra, Pdgfrb, Pdlim3, Pdlim5, Pdpn, Pdx1, Pdzk1, Pepd, Pfkm, Pgap2, Pgr, Phc1, Phip, Phka1, Pik3ca, Pik3cg, Pik3r1, Pikfyve, Pitx1, Pitx2, Pkd1, Pkp2, Pla2g4a, Pla2g6, Plaa,
Plaat1, Plaat3, Plat, Platr4, Plec, Plekha1, Plin1, Plin4, Plin5, Plod1, Plod2, Plpp7, Pls3, Plxnd1, Pmm2, Pmp22, Pnpla2, Pnpla7, Polb, Polg, Pomgnt1, Popdc1, Popdc2, Por, Ppa1,
Ppara, Ppard, Pparg, Ppargc1a, Ppargc1b, Ppp1r13l, Ppp1r3a, Ppp1r3c, Ppp2r5c, Ppp3ca, Ppp3cb, Ppp3r1, Pptc7, Prdm1, Prdm6, Prickle1, Prkaa2, Prkab2, Prkag2, Prkag3, Prkca, Prkcd, Prkg1, Prmt7, Pros1,
Prrc2b, Psap, Psph, Ptcd2, Ptch1, Pten, Ptk2, Ptpn11, Ptprb, Ptprj, Pus1, Pygm, Qars1, Qki, Qprt, Qrich1, R3hdml, Rad18, Raf1, Rala, Ramp2, Rangrf, Rap1gds1, Rapgef1, Rapgef4,
Rb1, Rb1cc1, Rbl2, Rbm20, Rbm24, Rbp4, Rbpj, Rbpms, Rcan1, Rela, Ren1, Rer1, Ret, Ripply2, Rnd3, Robo1, Robo4, Rock1, Rpgrip1l, Rps6ka2, Rps6ka3, Rps6kb1, Rreb1, Rrm2b, Rtel1,
Rundc1, Runx3, Rxra, Ryr1, Ryr2, S1pr1, Sacs, Sall4, Samd1, Samd4, Scn3b, Scn4a, Scn5a, Scn8a, Scx, Scyl1, Scyl3, Sec61a1, Selenon, Sema3a, Senp2, Serac1, Serp1, Serpinc1, Serpind1,
Serpine1, Setd5, Sgca, Sgcb, Sgcd, Sgcg, Sgpl1, Sgsh, Sh3pxd2a, Sh3pxd2b, Shc1, Shh, Shox2, Shroom3, Sirt1, Sirt7, Six1, Ski, Slc18a3, Slc27a1, Slc2a4, Slc39a8, Slc3a1, Slc4a4, Slc6a4,
Slc6a6, Slc6a8, Slc8a1, Slc8a3, Slit3, Slk, Smad5, Smad7, Smarcd3, Smg9, Smn1, Smtnl1, Smyd1, Snap25, Socs2, Sod1, Sod2, Sod3, Sos1, Sox15, Sox17, Sox7, Sp4, Spta1, Sptan1,
Sptb, Sptbn1, Srl, Srpk3, Srsf10, Srsf5, Sspn, Ssr2, Ssu2, Stac3, Stag1, Stim1, Stk11, Stub1, Styxl2, Sucla2, Sufu, Sult1a1, Sun1, Syne1, Syngr1, Synm, Sypl2, Syt1, Syt7,
Taar8b, Tab1, Taf7l, Tal1, Tardbp, Tars3, Tatdn1, Tbc1d20, Tbc1d25, Tbc1d7, Tbce, Tbx1, Tbx15, Tbx18, Tbx3, Tbx5, Tcaf2, Tcap, Tcf15, Tcf21, Tcf7l2, Tdg, Tead1, Tecrl, Tek,
Terc, Tgfa, Tgfb1, Tgfb2, Tgfbr1, Tgfbr3, Tgm2, Thap11, Thbs1, Thbs2, Thsd4, Tiparp, Tk2, Tll1, Tll2, Tln2, Tlr7, Tmem100, Tmem106b, Tmem11, Tmem182, Tmem184b, Tmem204, Tmem263, Tmem94,
Tmod1, Tmprss6, Tmsb4x, Tnfsf11, Tnmd, Tnnc1, Tnni3, Tnni3k, Tnnt1, Tnnt2, Tnnt3, Tpm3, Traf2, Traf6, Trappc10, Trappc9, Trdn, Trex1, Trim32, Trim37, Trim54, Trim55, Trim63, Trim72, Trio,
Trp53, Trp63, Trpm2, Tsc2, Ttn, Ttpa, Tulp4, Twist1, Twist2, Twnk, Txnrd2, Ube4b, Ubp1, Ubr1, Uchl3, Ucp3, Usp14, Usp19, Utf1, Uvrag, Vamp4, Vapb, Vav2, Vav3, Vcam1,
Vcl, Vcp, Vdac3, Vegfa, Vegfb, Vgll2, Vip, Vnn3, Vps54, Wasf1, Wasf2, Wdfy3, Wdr19, Wdr35, Wfikkn1, Wfikkn2, Wnk1, Wnt10b, Wt1, Xbp1, Xdh, Xirp1, Xirp2, Xk, Xpnpep1,
Ywhae, Zbed6, Zdhhc13, Zdhhc16, Zfand5, Zfp106, Zfp36l1, Zfp418, Zfp950, Zfpm2, Zmpste24, Zmynd11

Gene set: MP_ABNORMAL_MUSCLE_MORPHOLOGY
any structural anomaly of the contractile tissue that produces movement in animals
Exact source: MP:0002108
